GO term: hexosaminidase activity
Species: Mus musculus
Database: Gene Ontology annotations
Description: Catalysis of the cleavage of hexosamine or N-acetylhexosamine residues (e.g. N-acetylglucosamine) residues from gangliosides or other glycoside oligosaccharides.
Identifier: GO:0015929
Parent terms: is a hydrolase activity, hydrolyzing O-glycosyl compounds
Child terms with annotated genes: N-acetylglucosamine-1-phosphodiester alpha-N-acetylglucosaminidase activity (1); hyalurononglucosaminidase activity (9); alpha-N-acetylglucosaminidase activity (1); beta-N-acetylhexosaminidase activity (6); alpha-N-acetylgalactosaminidase activity (1); endogalactosaminidase activity (2)
Aspect: molecular function
Evidence codes: IBA biological aspect of ancestor; IDA direct assay; IEA electronic annotation; IMP mutant phenotype; ISO sequence orthology; ISS sequence or structural similarity

Genes annotated directly (3):
- Hexb (hexosaminidase B): enables, IMP (part of chondroitin sulfate proteoglycan catabolic process) PMID:22451654; ISO; IEA
- Hexd (hexosaminidase D): enables, IDA PMID:19040401; IEA; IBA; ISO; 1 more
- Oga (O-GlcNAcase): enables, IBA

Further genes annotated to more specific terms (15):
Cemip, Cemip2, Chil3, Gm2a, Hexa, Hyal1, Hyal2, Hyal3, Hyal4, Hyal5, Hyal6, Naga, Naglu, Nagpa, Spam1
